Organism: Homo sapiens
Source: ChEA3 tissue library, lymphatic
Content: genes co-expressed with the factor in samples of this tissue

Co-expressed genes (300):
RP11-408P14.1, IFRD1, GADD45B, ATP5ME, ATF4, ATP5PO, TOMM7, TMOD1, MUSTN1, NDUFB9, SELENOK, GPC3, RSL24D1, COXFA4, HMGB3P10, MRPL33, PFDN5, NENF, ATF3, SELENOW, SBDS, RBIS, ISCA1, NDUFS5, BDH2,
ATRAID, PPP1R15A, POLE4, RPL7P19, GOLGA6L4, ACKR3, SOD1, MICOS13, RP11-641D5.1, KLF11, SLC25A4, RIPPLY2, TUBAL3, OSER1, DMRT3, CSRNP1, ARL4D, RRAD, COX14, JUN, HSD17B11, IER2, MT3, CTD-2073O6.1, RPL31P57,
RPL9P8, NDUFA1, HAX1, ETFRF1, SERTAD3, NDUFS4, ST8SIA6, SELENOM, MOB2, FAHD2CP, FXYD1, UXT, ALDH3A2, NDUFA13, LYRM9, HSPB1, GLT8D2, RPS29, HEXIM1, CCL8, RPL9P31, SERTAD1, MRPL1, UQCRB, MPC1,
MAGEH1, SH3BGR, PER1, EIF3K, TCEAL1, BEX5, GSC, ACKR4, PLA2G4A, LGALS3, SURF1, COX7B, COX6C, MYOC, SMIM19, COPS9, TAMALIN, HRCT1, COMMD6, PI16, CTSK, ABCA10, BCAS2, ROMO1, OSR2,
ENTREP1, SUCLG1, VAMP5, NFKBIZ, EMD, MGST3, COX6A1, NDUFA11, FAU, LDAF1, CXCL2, DUSP5, MAOB, CASQ2, CCN5, EIF4EBP3, CPE, PRRT1, DNAJA1, ATP1A2, TSPYL2, MFAP4, HTR2B, ITGB1BP1, EGR1,
PDGFRL, JUNB, HES1, LYRM1, NXPH3, KLF10, SLC25A25, GALNT13, EIF4A3, SF3B5, CFD, AMZ2P1, AC104534.3, MAP1LC3A, NR4A1, POLR2K, SBSPON, FUNDC2, NDUFB8, HSPB2-C11orf52, FOSB, SMIM11B, TMEM120A, UBC, OGN,
RPSAP70, PLA1A, TMEM14C, AC003682.17, LNP1, IER3, RPS9, KLF2, TPPP3, VEGFD, PLN, ECM2, NR1H2, COX4I1, TMEM70, RAMP3, SBDSP1, EIF1B, MMP27, RNF139, ZFAND1, CPEB1, XG, SELP, ATP5PF,
TOB1, HMGCLL1, PLK3, HSPB2, CLEC3B, CYB5R1, ACTL7B, FMOD, NDUFB7, ANAPC16, PLAC9, NRN1, PIGA, DAB1, CZIB, HSPE1, ZNF10, RPS12, EEF1DP5, EDF1, GABARAPL2, ARLN, AC018738.2, LSMEM1, RHOXF1,
DSTN, KLF4, UQCRQ, RPS27A, NANOS2, ISCU, RPS20, TPM2, RPSAP14, MRPL18, RPL24, GAD1, ADH5, IFT52, DNAJB9, NDUFS3, SOX15, NMNAT2, STRCP1, NDUFA5, SMARCD3, HOXC10, ZFAND5, CDC37L1, GSTM5,
TMEM200B, ANGPTL1, DGAT2L7P, TBCA, RAMP2, DBNDD2, EGFL8, RPL36A, MRPL55, IGFBP6, WDR45B, NDUFB10, CHMP4BP1, TCEAL7, C1orf54, SRSF7, PTGDS, OMD, MRPL32, TULP2, MRPL54, COPZ2, RPP21, CIB1, DBX2,
UBL5, TECR, FAM162A, FRS3, NAA38, PLK5, AC138517.6, PHYHIP, UBE2B, ALDH1A2, ALKBH7, MT-CO3, OTC, ACAD11, LL0XNC01-16G2.1, SERPINB1, NDUFB4, TMEM35A, VPS28, DUSP1, CYP4X1, PLAAT3, PRELP, WDR45, PJVK,
HAPLN2, SFRP1, HINT2, MRPL21, TMEM252, RP13-608F4.5, CNN1, RP11-41L14.1, RP11-10G12.1, PDE1A, LHFPL6, ANKRD29, HSPB3, FAM180B, ARL2, CIAO2B, PLP1, DPM3, CHMP2A, RBKS, NAP1L5, CFL2, GTF2B, RPL27, SCARA5

Transcription factor: DDIT3 (DNA damage inducible transcript 3)
